Organism: Homo sapiens
Source: Rat Genome Database disease ontology annotations
Evidence codes: EXP inferred from experiment; IAGP association of genotype and phenotype

Genes annotated directly (1):
- OXCT1 (3-oxoacid CoA-transferase 1): EXP from CTD; IAGP from ClinVar; IAGP from OMIM; 5 more

Disease: Succinyl-CoA:3-oxoacid CoA transferase deficiency
Identifier: DOID:9001530
Synonyms: 3-oxoacid CoA transferase deficiency; Ketoacidosis due to SCOT deficiency; OXCT1-RELATED CONDITION; SCOTD; SCOT deficiency; Succinyl-Coa 3-Oxoacid Transferase Deficiency
Parent terms: is a Acidoses
